NVP-TAE684
Homo sapiens, DSigDB

Evidence: kinase inhibitor profiling, LINCS panel

Targets (212):
- AAK1: 2.8% of control activity at 1uM
- ABL1: 6.4% of control activity at 1uM; 0.1% of control activity at 1uM; 5.0% of control activity at 1uM; 2.2% of control activity at 1uM
- ABL2: 1.4% of control activity at 1uM
- ACVR1: 0.0% of control activity at 1uM
- ACVR1B (activin A receptor type 1B): 0.1% of control activity at 1uM
- ACVR2A: 12.0% of control activity at 1uM
- ACVRL1: 1.7% of control activity at 1uM
- ALK: 0.3% of control activity at 1uM
- AURKA: 0.0% of control activity at 1uM
- AURKB: 1.0% of control activity at 1uM
- AURKC: 0.1% of control activity at 1uM
- AXL: 0.1% of control activity at 1uM
- BLK: 0.1% of control activity at 1uM
- BMP2K: 2.8% of control activity at 1uM
- BMPR1A: 0.0% of control activity at 1uM
- BMPR1B: 1.2% of control activity at 1uM
- BMX: 12.0% of control activity at 1uM
- BRSK1: 1.2% of control activity at 1uM
- BRSK2: 0.5% of control activity at 1uM
- BTK: 0.0% of control activity at 1uM
- CAMK1: 1.4% of control activity at 1uM
- CAMK1D: 0.1% of control activity at 1uM
- CAMK2A: 1.2% of control activity at 1uM
- CAMK2B: 5.8% of control activity at 1uM
- CAMK2D: 4.1% of control activity at 1uM
- CAMK2G: 2.0% of control activity at 1uM
- CAMKK1: 0.2% of control activity at 1uM
- CAMKK2: 0.1% of control activity at 1uM
- CDK16: 2.2% of control activity at 1uM
- CDK17: 9.9% of control activity at 1uM
- CDK5 (cyclin dependent kinase 5): 5.2% of control activity at 1uM
- CDK7: 0.2% of control activity at 1uM
- CHEK1: 0.0% of control activity at 1uM
- CHEK2: 0.0% of control activity at 1uM
- CLK1: 0.4% of control activity at 1uM
- CLK2: 0.0% of control activity at 1uM
- CLK3: 3.0% of control activity at 1uM
- CLK4: 1.2% of control activity at 1uM
- COQ8A: 9.2% of control activity at 1uM
- COQ8B (coenzyme Q8B): 0.0% of control activity at 1uM
- CSF1R: 0.0% of control activity at 1uM
- CSK: 2.0% of control activity at 1uM
- DAPK1: 6.4% of control activity at 1uM
- DAPK2: 12.0% of control activity at 1uM
- DAPK3: 4.5% of control activity at 1uM
- DCLK1: 0.0% of control activity at 1uM
- DCLK2: 0.0% of control activity at 1uM
- DCLK3: 0.0% of control activity at 1uM
- DDR1: 0.1% of control activity at 1uM
- DDR2: 14.0% of control activity at 1uM
- DMPK: 1.8% of control activity at 1uM
- EGFR (epidermal growth factor receptor): 0.0% of control activity at 1uM; 9.9% of control activity at 1uM; 9.6% of control activity at 1uM; 1.0% of control activity at 1uM
- EIF2AK4: 4.5% of control activity at 1uM
- EPHA1: 0.2% of control activity at 1uM
- EPHA6: 3.1% of control activity at 1uM
- EPHA7 (EPH receptor A7): 0.4% of control activity at 1uM
- EPHB1: 0.1% of control activity at 1uM
- ERBB2: 8.0% of control activity at 1uM
- ERBB4: 1.2% of control activity at 1uM
- FER: 0.1% of control activity at 1uM
- FES (FES proto-oncogene, tyrosine kinase): 0.3% of control activity at 1uM
- FGFR1: 0.0% of control activity at 1uM
- FGFR2 (fibroblast growth factor receptor 2): 1.0% of control activity at 1uM
- FGFR3: 2.6% of control activity at 1uM; 0.3% of control activity at 1uM
- FGFR4: 0.0% of control activity at 1uM
- FGR: 2.8% of control activity at 1uM
- FLT1: 2.8% of control activity at 1uM
- FLT3: 0.3% of control activity at 1uM; 0.0% of control activity at 1uM; 0.5% of control activity at 1uM; 0.1% of control activity at 1uM
- FLT4: 0.1% of control activity at 1uM
- FRK (fyn related Src family tyrosine kinase): 0.2% of control activity at 1uM
- FYN (FYN proto-oncogene, Src family tyrosine kinase): 5.6% of control activity at 1uM
- GAK: 0.1% of control activity at 1uM
- HCK (HCK proto-oncogene, Src family tyrosine kinase): 0.4% of control activity at 1uM
- IGF1R: 0.0% of control activity at 1uM
- INSR: 0.0% of control activity at 1uM
- INSRR: 0.4% of control activity at 1uM
- IRAK3: 0.2% of control activity at 1uM
- ITK: 0.1% of control activity at 1uM
- JAK1: 4.2% of control activity at 1uM; 4.7% of control activity at 1uM
- JAK2: 2.0% of control activity at 1uM
- JAK3: 0.0% of control activity at 1uM
- KDR: 2.2% of control activity at 1uM
- KIT: 0.1% of control activity at 1uM; 1.0% of control activity at 1uM; 7.4% of control activity at 1uM; 3.1% of control activity at 1uM
- LCK (LCK proto-oncogene, Src family tyrosine kinase): 0.1% of control activity at 1uM
- LIMK1: 2.2% of control activity at 1uM
- LIMK2: 6.5% of control activity at 1uM
- LTK: 0.0% of control activity at 1uM
- LYN: 5.0% of control activity at 1uM
- MAP2K1 (mitogen-activated protein kinase kinase 1): 3.6% of control activity at 1uM
- MAP2K2: 1.8% of control activity at 1uM
- MAP2K3: 0.8% of control activity at 1uM
- MAP2K4: 1.6% of control activity at 1uM
- MAP3K10: 4.6% of control activity at 1uM
- MAP3K12: 0.0% of control activity at 1uM
- MAP3K3: 2.8% of control activity at 1uM
- MAP3K4: 13.0% of control activity at 1uM
- MAP3K7: 2.2% of control activity at 1uM
- MAP3K9: 0.4% of control activity at 1uM
- MAP4K1: 3.2% of control activity at 1uM
- MAP4K2: 9.4% of control activity at 1uM
- MAP4K3: 2.5% of control activity at 1uM
- MAP4K4: 5.4% of control activity at 1uM
- MAP4K5: 0.3% of control activity at 1uM
- MAPK1: 0.3% of control activity at 1uM
- MAPK10 (mitogen-activated protein kinase 10): 2.6% of control activity at 1uM
- MAPK15: 0.3% of control activity at 1uM
- MAPK3: 0.1% of control activity at 1uM
- MAPK7 (mitogen-activated protein kinase 7): 0.0% of control activity at 1uM
- MAPK8: 5.2% of control activity at 1uM
- MAPK9 (mitogen-activated protein kinase 9): 12.0% of control activity at 1uM
- MARK1: 0.0% of control activity at 1uM
- MARK2: 4.6% of control activity at 1uM
- MARK3: 3.2% of control activity at 1uM
- MARK4: 0.0% of control activity at 1uM
- MELK (maternal embryonic leucine zipper kinase): 1.0% of control activity at 1uM
- MERTK: 0.0% of control activity at 1uM
- MET: 0.0% of control activity at 1uM
- MKNK2: 1.4% of control activity at 1uM
- MST1R: 3.0% of control activity at 1uM
- MUSK: 0.4% of control activity at 1uM
- MYLK: 0.5% of control activity at 1uM
- MYO3A: 0.3% of control activity at 1uM
- MYO3B: 0.6% of control activity at 1uM
- NEK2: 2.5% of control activity at 1uM
- NEK6: 1.8% of control activity at 1uM
- NEK7: 3.8% of control activity at 1uM
- NEK9: 3.3% of control activity at 1uM
- NTRK1: 12.0% of control activity at 1uM
- NTRK2: 8.4% of control activity at 1uM
- NUAK1: 0.8% of control activity at 1uM
- NUAK2: 0.0% of control activity at 1uM
- PAK1: 4.8% of control activity at 1uM
- PAK3: 0.9% of control activity at 1uM
- PAK4: 9.6% of control activity at 1uM
- PAK5 (p21 (RAC1) activated kinase 5): 2.7% of control activity at 1uM
- PAK6: 13.0% of control activity at 1uM
- PDGFRA: 0.9% of control activity at 1uM
- PDGFRB: 0.3% of control activity at 1uM
- PHKG1: 0.1% of control activity at 1uM
- PHKG2: 0.0% of control activity at 1uM
- PIP4K2B: 11.0% of control activity at 1uM
- PIP5K1A: 1.3% of control activity at 1uM
- PKN1 (protein kinase N1): 0.5% of control activity at 1uM
- PKN2: 3.2% of control activity at 1uM
- PLK1: 0.1% of control activity at 1uM
- PLK3: 0.0% of control activity at 1uM
- PLK4: 0.0% of control activity at 1uM
- PRKAA1: 0.1% of control activity at 1uM
- PRKAA2: 0.2% of control activity at 1uM
- PRKACA: 11.0% of control activity at 1uM
- PRKACB: 9.9% of control activity at 1uM
- PRKCQ: 13.0% of control activity at 1uM
- PRKD1: 1.0% of control activity at 1uM
- PRKD2: 0.1% of control activity at 1uM
- PRKD3: 0.0% of control activity at 1uM
- PRKG1: 1.3% of control activity at 1uM
- PRKG2: 7.6% of control activity at 1uM
- PTK2: 0.0% of control activity at 1uM
- PTK2B: 0.0% of control activity at 1uM
- PTK6: 0.2% of control activity at 1uM
- RET: 0.0% of control activity at 1uM; 0.5% of control activity at 1uM; 0.3% of control activity at 1uM; 0.1% of control activity at 1uM
- RIOK1: 2.6% of control activity at 1uM
- RIOK2 (RIO kinase 2): 5.3% of control activity at 1uM
- RIOK3: 3.2% of control activity at 1uM
- ROCK2: 1.0% of control activity at 1uM
- ROS1: 0.5% of control activity at 1uM
- RPS6KA1: 0.3% of control activity at 1uM; 10.0% of control activity at 1uM
- RPS6KA2: 6.2% of control activity at 1uM; 0.1% of control activity at 1uM
- RPS6KA3: 0.6% of control activity at 1uM
- RPS6KA4: 4.4% of control activity at 1uM
- RPS6KA6: 1.8% of control activity at 1uM; 1.1% of control activity at 1uM
- SBK3 (SH3 domain binding kinase family member 3): 0.0% of control activity at 1uM
- SIK1: 0.0% of control activity at 1uM
- SIK2 (salt inducible kinase 2): 7.5% of control activity at 1uM
- SLC12A7: 0.5% of control activity at 1uM
- SLK (STE20 like kinase): 0.1% of control activity at 1uM
- SRC: 0.2% of control activity at 1uM
- SRMS: 0.0% of control activity at 1uM
- SRPK1: 2.2% of control activity at 1uM
- SRPK2: 12.0% of control activity at 1uM
- SRPK3 (SRSF protein kinase 3): 1.7% of control activity at 1uM
- STK10 (serine/threonine kinase 10): 0.0% of control activity at 1uM
- STK16: 2.8% of control activity at 1uM
- STK17A: 5.9% of control activity at 1uM
- STK3: 0.3% of control activity at 1uM
- STK32B: 0.2% of control activity at 1uM
- STK32C: 3.1% of control activity at 1uM
- STK33: 0.1% of control activity at 1uM
- STK36: 5.8% of control activity at 1uM
- STK38L: 7.3% of control activity at 1uM
- STK4: 4.1% of control activity at 1uM
- SYK: 3.4% of control activity at 1uM
- TAOK1: 0.1% of control activity at 1uM
- TAOK3: 0.1% of control activity at 1uM
- TEC: 0.7% of control activity at 1uM
- TEK (TEK receptor tyrosine kinase): 0.0% of control activity at 1uM
- TGFBR1: 0.2% of control activity at 1uM
- TGFBR2 (transforming growth factor beta receptor 2): 2.7% of control activity at 1uM
- TIE1: 0.0% of control activity at 1uM
- TNIK: 12.0% of control activity at 1uM
- TNK1: 0.5% of control activity at 1uM
- TNK2: 0.0% of control activity at 1uM
- TNNI3K: 15.0% of control activity at 1uM
- TSSK1B (testis specific serine kinase 1B): 0.0% of control activity at 1uM
- TTK (TTK protein kinase): 0.0% of control activity at 1uM
- TXK: 6.9% of control activity at 1uM
- TYK2: 0.5% of control activity at 1uM; 11.0% of control activity at 1uM
- ULK1: 0.1% of control activity at 1uM
- ULK2: 1.1% of control activity at 1uM
- ULK3: 0.0% of control activity at 1uM
- YES1: 0.1% of control activity at 1uM
- ZAP70: 10.0% of control activity at 1uM
